# Thiel-Behnke corneal dystrophy

Organism: Xenopus tropicalis
Source: Alliance of Genome Resources disease annotations
Evidence codes: IEA electronic annotation

An epithelial-stromal TGFBI dystrophy that is characterized by recurrent erosions and honeycomb-shaped opacification located in the cornea, proteinaceous deposits in the anterior stroma and subepithelium, and progressive early vision loss, and has material basis in autosomal dominant inheritance of heterozygous mutation of transforming growth factor beta-induced gene located in chromosome 5q31.1, which encodes keratoepithelin. Abnormalities lead to increased protein deposition and disruption especially of Bowman's membrane of the cornea.

Associated genes (1):
- tgfbi (transforming growth factor beta induced): implicated via orthology, IEA based on TGFBI (Hsa)

Identifier: DOID:0060455
Synonyms: anterior limiting membrane dystrophy type II; CDB2; CDTB; corneal dystrophy honeycomb-shaped; corneal dystrophy of Bowman layer, type II; corneal dystrophy of the Bowman layer, type 2
Parent terms: is a autosomal dominant disease; is a epithelial-stromal TGFBI dystrophy
